Disease: autosomal recessive intellectual developmental disorder 52
Species: Saccharomyces cerevisiae S288C
Database: Alliance of Genome Resources disease annotations
Description: An autosomal recessive intellectual developmental disorder that has material basis in homozygous mutation in the LMAN2L gene on chromosome 2q11.
Identifier: DOID:0081215
Synonyms: intellectual disability, autosomal recessive 52; mental retardation, autosomal recessive 52; MRT52
Parent terms: is a autosomal recessive intellectual developmental disorder
Evidence codes: IEA electronic annotation

Associated genes (3):
- EMP46 (Emp46p): implicated via orthology, IEA based on LMAN2L (Hsa)
- EMP47 (Emp47p): implicated via orthology, IEA based on LMAN2L (Hsa)
- UIP5 (Uip5p): implicated via orthology, IEA based on LMAN2L (Hsa)
